Organism: Mus musculus
Source: Enrichr library MGI Mammalian Phenotype Level 4 2024
Set type: genes associated with a phenotype
Resource: http://www.informatics.jax.org/

Genes (14):
Aldh1a2, Crkl, Dst, Egr2, Tbx1, Lmx1a, Nedd4, Nr2f1, Phox2b, Ptch1, Ptk7, Rdh10, Tfap2a, Zic5

Gene list: Abnormal Glossopharyngeal Ganglion Morphology MP:0001096
